Organism: Danio rerio
Source: FishEnrichr library Phenotype GeneRIF Predicted zscore
Set type: genes predicted for the term from their co-expression with genes already linked to it

Genes (58):
- nr5a1a (nuclear receptor subfamily 5, group A, member 1a)
- adgrg1 (adhesion G protein-coupled receptor G1)
- gdnfa (glial cell derived neurotrophic factor a)
- fgf23 (fibroblast growth factor 23)
- pcdh15a (protocadherin-related 15a)
- pax3b (paired box 3b)
- pth1b (parathyroid hormone 1b)
- wasb (WASP actin nucleation promoting factor b)
- cyp19a1a (cytochrome P450 family 19 subfamily A member 1a)
- fgf1a (fibroblast growth factor 1a)
- kcnip3b (potassium voltage-gated channel interacting protein 3b)
- wt1a (WT1 transcription factor a)
- fgf5 (fibroblast growth factor 5)
- hsp70.3 (heat shock cognate 70-kd protein, tandem duplicate 3)
- tgfb1a (transforming growth factor, beta 1a)
- p2rx3a (purinergic receptor P2X, ligand-gated ion channel, 3a)
- cebpa (CCAAT enhancer binding protein alpha)
- mpx (myeloid-specific peroxidase)
- adora2aa (adenosine A2a receptor a)
- gcgrb (glucagon receptor b)
- egr1 (early growth response 1)
- hsp90aa1.2 (heat shock protein 90 alpha family class A member 1, tandem duplicate 2)
- npsn (nephrosin)
- tfpi2 (tissue factor pathway inhibitor 2)
- pth4 (parathyroid hormone 4)
- egfra (epidermal growth factor receptor a (erythroblastic leukemia viral (v-erb-b) oncogene homolog, avian))
- avpr1ab (arginine vasopressin receptor 1Ab)
- ccm2 (CCM2 scaffold protein)
- gadd45ba (growth arrest and DNA damage inducible beta a)
- spi1b (Spi-1 proto-oncogene b)
- cap1 (cyclase associated actin cytoskeleton regulatory protein 1)
- cyp21a2 (cytochrome P450 family 21 subfamily A member 2)
- cxcl11.8 (C-X-C motif chemokine ligand 11, tandem duplicate 8)
- tnfrsf1a (tumor necrosis factor receptor superfamily, member 1a)
- scube1 (signal peptide, CUB domain, EGF-like 1)
- tafazzin (tafazzin, phospholipid-lysophospholipid transacylase)
- ponzr1 (plac8 onzin related protein 1)
- ifng1r (interferon gamma related)
- crispld2 (cysteine rich secretory protein LCCL domain containing 2)
- tnni1a (troponin I type 1a (skeletal, slow))
- mtf1 (metal-regulatory transcription factor 1)
- cebp1 (CCAAT/enhancer binding protein (C/EBP) 1)
- neurog3 (neurogenin 3)
- cxcr4b (C-X-C motif chemokine receptor 4b)
- scinlb (scinderin like b)
- fosab (Fos proto-oncogene, AP-1 transcription factor subunit b)
- dnaaf11 (dynein axonemal assembly factor 11)
- nphs1 (NPHS1 adhesion molecule, nephrin)
- ifitm1 (interferon induced transmembrane protein 1)
- mmp25b (matrix metallopeptidase 25b)
- mul2 (mitochondrial E3 ubiquitin protein ligase 2)
- hcrt (hypocretin neuropeptide precursor)
- sdc4 (syndecan 4)
- ghsra (growth hormone secretagogue receptor a)
- rxfp1 (relaxin family peptide receptor 1)
- aicda (activation induced cytidine deaminase)
- fosl2 (FOS like 2, AP-1 transcription factor subunit)
- jdp2b (Jun dimerization protein 2b)

Set: thermotaxis
